# translational attenuation

Organism: Homo sapiens
Source: Gene Ontology annotations
Aspect: biological process
Evidence codes: IMP mutant phenotype; TAS traceable author statement

Translational attenuation is a regulatory mechanism analogous to ribosome-mediated transcriptional attenuation. The system requires the presence of a short ORF, called a leader peptide, encoded in the mRNA upstream of the ribosome-binding site and start codon of the gene whose translation is to be regulated. Certain conditions, such as presence of the antibiotic tetracycline in bacteria or amino acid starvation, may cause slowing or stalling of the ribosome translating the leader peptide. The stalled ribosome masks a region of the mRNA and affects which of two alternative mRNA folded structures will form, therefore controlling whether or not a ribosome will bind and initiate translation of the downstream gene. Translational attenuation is analogous to ribosome-mediated transcriptional attenuation, in which mRNA remodeling caused by ribosome stalling regulates transcriptional termination rather than translational initiation.

Genes annotated directly (2):
- TRAP1 (TNF receptor associated protein 1): involved in, IMP PMID:24113185
- YBX2 (Y-box binding protein 2): involved in, TAS PMID:10100484

Identifier: GO:0009386
Parent terms: is a regulation of translation
